positive regulation of toll-like receptor signaling pathway
Canis lupus familiaris, Gene Ontology annotations

Any process that activates or increases the frequency, rate, or extent of toll-like receptor signaling pathway.

Identifier: GO:0034123
Synonyms: positive regulation of TLR signaling pathway; positive regulation of toll-like receptor signalling pathway
Parent terms: is a regulation of toll-like receptor signaling pathway; is a positive regulation of pattern recognition receptor signaling pathway
Regulates: positively regulates toll-like receptor signaling pathway
Aspect: biological process
Evidence codes: IEA electronic annotation

Genes annotated directly (1):
- LRCH4 (leucine rich repeats and calponin homology domain containing 4): involved in, IEA
